Organism: Homo sapiens
Source: DGIdb

Targets (8):
- ALOX5 (arachidonate 5-lipoxygenase): inhibitor; ChEMBL, DTC, GuideToPharmacology, NCI, PharmGKB, TEND, TTD, TdgClinicalTrial
- CYP2C19 (cytochrome P450 family 2 subfamily C member 19): DTC
- CYP2C9 (cytochrome P450 family 2 subfamily C member 9): DTC
- CYP2D6 (cytochrome P450 family 2 subfamily D member 6 (gene/pseudogene)): DTC
- CYP3A4 (cytochrome P450 family 3 subfamily A member 4): DTC
- MMP12 (matrix metallopeptidase 12): DTC
- MMP2 (matrix metallopeptidase 2): DTC
- PRORP (protein only RNase P catalytic subunit): PharmGKB

Compound: ZILEUTON
